GTP binding
Dictyostelium discoideum, Gene Ontology annotations

Binding to GTP, guanosine triphosphate.

Identifier: GO:0005525
Parent terms: is a guanyl ribonucleotide binding; is a purine ribonucleoside triphosphate binding; is a anion binding
Aspect: molecular function
Evidence codes: IBA biological aspect of ancestor; IC inferred by curator; IDA direct assay; IEA electronic annotation; IMP mutant phenotype; ISS sequence or structural similarity

Genes annotated directly (19):
- rac1A (Rho GTPase): enables, IDA PMID:39652619; IEA; IBA
- rab8A (Rab GTPase): enables, IEA; ISS PMID:15289548
- rasB (Ras GTPase): enables, IEA; ISS PMID:8455930
- nog1 (nucleolar GTP-binding protein 1): enables, IEA; ISS
- gpaB (G-protein subunit alpha 2): enables, IC PMID:8280098; IEA
- rab11B (Rab GTPase): enables, IEA; ISS
- rasS (Ras GTPase): enables, IEA; ISS PMID:8290260
- spnA (protein serine/threonine phosphatase): enables, IMP PMID:9585512
- rab11A (Rab GTPase): enables, IDA PMID:11686306; IEA; IBA
- rasC (Ras GTPase): enables, IDA PMID:15143344; IEA
- DDB_G0274301 (Ras GTPase domain-containing protein): enables, IBA; IEA
- rapA (Ras GTPase): enables, IDA PMID:12186953; IEA
- arfA (ADP-ribosylation factor): enables, IDA PMID:20062541; IDA PMID:20071332; IEA; IBA
- purA (adenylosuccinate synthetase): enables, IDA PMID:1989999; IEA
- dymA (dynamin like protein): enables, IDA PMID:11823417; IEA
- gbpC (DEP domain-containing protein): enables, IDA PMID:22119747
- ragC (Ras-related GTP-binding protein): enables, IEA; ISS; IBA
- rab8B (Rab GTPase): enables, IEA; ISS PMID:15289548
- rasG (Ras GTPase): enables, IDA PMID:15143344; IEA

Genes annotated directly: enables, IEA (138):
- arfrp1 (ADP-ribosylation factor-like protein)
- arl8 (ADP-ribosylation factor-like protein)
- bms1l (BMS1-like ribosome biogenesis protein)
- cinC (elongation factor 2)
- comB (Rab GTPase domain-containing protein)
- cpras1 (Ras GTPase domain-containing protein)
- cpras2 (Ras GTPase domain-containing protein)
- DDB_G0268758 (hypothetical protein)
- DDB_G0268824 (hypothetical protein)
- DDB_G0268990 (hypothetical protein)
- DDB_G0270386 (hypothetical protein)
- DDB_G0270932 (Ras GTPase domain-containing protein)
- DDB_G0271248 (hypothetical protein)
- DDB_G0271844 (Phox domain-containing protein)
- DDB_G0271904 (phosphoenolpyruvate carboxykinase)
- DDB_G0275751 (hypothetical protein)
- DDB_G0276007 (Rab GTPase)
- DDB_G0276121 (hypothetical protein)
- DDB_G0276227 (ADP-ribosylation factor-related)
- DDB_G0276985 (hypothetical protein)
- DDB_G0277329 (hypothetical protein)
- DDB_G0278119 (hypothetical protein)
- DDB_G0279259 (hypothetical protein)
- DDB_G0279823 (hypothetical protein)
- DDB_G0280289 (hypothetical protein)
- DDB_G0280437 (Ras GTPase)
- DDB_G0281603 (hypothetical protein)
- DDB_G0282233 (hypothetical protein)
- DDB_G0282605 (Rho GTPase domain containing protein)
- DDB_G0283773 (hypothetical protein)
- DDB_G0284527 (hypothetical protein)
- DDB_G0285487 (hypothetical protein)
- DDB_G0286513 (Rab GTPase domain-containing protein)
- DDB_G0286641 (hypothetical protein)
- DDB_G0287061 (Rab GTPase domain-containing protein)
- DDB_G0287207 (Rab GTPase domain-containing protein)
- DDB_G0287331 (hypothetical protein)
- DDB_G0288609 (hypothetical protein)
- DDB_G0290827 (Rab GTPase domain-containing protein)
- DDB_G0292334 (hypothetical protein)
- DDB_G0292626 (hypothetical protein)
- DDB_G0293786 (Ras GTPase)
- DDB_G0294292 (unclassified GTPase)
- DDB_G0294571 (Rab GTPase)
- dlpA (dynamin like protein)
- dlpB (dynamin like protein)
- dlpC (dynamin like protein)
- dymB (dynamin B)
- efaAI (elongation factor 1 alpha)
- efaAII (elongation factor 1 alpha)
- efbA (elongation factor 2)
- eftud1 (band 7 family protein)
- eftud2 (U5 small nuclear ribonucleoprotein subunit)
- eif2G (translation initiation factor 2 gamma)
- eIF5b (eukaryotic translation initiation factor 5B)
- elp (elongation factor 2-like protein)
- eRF3 (hypothetical protein)
- fszA (mitochondrial cell division protein)
- fszB (mitochondrial cell division protein)
- gfm1 (mitochondrial translation elongation factor G)
- gfm2 (mitochondrial translation elongation factor G)
- gnl1 (guanine nucleotide binding protein 1)
- gnl3 (guanine nucleotide binding protein 3)
- gtpA (GTP-binding protein, HSR1-related domain-containing protein)
- gtpbp1 (GTP-binding protein 1)
- gtpbp3 (GTP-binding protein 3)
- guf1 (GTP-binding protein)
- HBS1 (hypothetical protein)
- mpgA (GTP:alpha-D-mannose-1-phosphate guanylyltransferase)
- pats1 (ROCO family protein kinase)
- rab11C (Rab GTPase)
- rab14 (Rab GTPase)
- rab18 (Rab GTPase)
- rab1A (Rab GTPase)
- rab1B (Rab GTPase)
- rab1D (Rab GTPase)
- rab1E (Rab GTPase)
- rab21 (Rab GTPase)
- rab24 (Rab GTPase)
- rab32A (Rab GTPase)
- rab32B (Rab GTPase)
- rab32C (Rab GTPase)
- rab5A (Rab GTPase)
- rab5B (Rab GTPase)
- rab6 (Rab GTPase)
- rab7A (Rab GTPase)
- rab7B (Rab GTPase)
- rabA (Rab GTPase)
- rabC (Rab GTPase)
- rabF1-1 (Rab GTPase)
- rabF1-2 (Rab GTPase)
- rabJ (Rab GTPase)
- rabK1 (Rab GTPase)
- rabK2 (Rab GTPase domain-containing protein)
- rabK3 (Rab GTPase domain-containing protein)
- rabL (GTP binding protein RARE7L)
- rabM (Rab GTPase)
- rabN1 (Rab GTPase)
- rabN2 (Rab GTPase)
- rabP (Rab GTPase)
- rabS (Rab GTPase)
- rabU (Rab GTPase)
- rabV (Rab GTPase)
- rabW (Rab GTPase)
- rabX (Rab GTPase)
- rabY (Rab GTPase)
- rabZ (Rab GTPase)
- ranA (GTP-binding nuclear protein Ran)
- ranB (GTP-binding nuclear protein Ran)
- rapB (Ras GTPase)
- rapC (Ras GTPase)
- rasD (Ras GTPase)
- rasU (Ras GTPase)
- rasV (Ras GTPase)
- rasW (Ras GTPase)
- rasX (Ras GTPase)
- rasY (Ras GTPase)
- rasZ (Ras GTPase)
- rheb (Ras GTPase)
- rsmA (small GTPase)
- rsmB (small GTPase)
- rsmC (small GTPase)
- rsmD (small GTPase)
- rsmE-1 (small GTPase)
- rsmE-2 (small GTPase)
- rsmF (small GTPase)
- rsmG (small GTPase)
- rsmH (small GTPase)
- rsmJ (small GTPase)
- rsmK (small GTPase)
- rsmM (small GTPase)
- sarA (ARF/SAR superfamily protein)
- sarB (ARF/SAR superfamily protein)
- scsB (GTP-specific succinyl-CoA synthetase beta subunit)
- srp54 (signal recognition particle 54 kDa subunit)
- srpR (signal recognition particle receptor alpha subunit)
- srpRB (signal recognition particle receptor beta subunit)
- tufM (elongation factor Tu domain-containing protein)

Genes annotated directly: enables, IEA; IBA (65):
- arl1 (ADP-ribosylation factor-like protein)
- arl2 (ADP-ribosylation factor-like protein)
- arl5 (ADP-ribosylation factor-like protein)
- arrA (ADP-ribosylation factor-related)
- arrB (ADP-ribosylation factor-related)
- arrC (ADP-ribosylation factor-related)
- arrD (ADP-ribosylation factor-related)
- arrE (ADP-ribosylation factor-related)
- arrF (ADP-ribosylation factor-related)
- arrH (ADP-ribosylation factor-related)
- arrJ (ADP-ribosylation factor-related)
- arrK (ADP-ribosylation factor-related)
- arrL (ADP-ribosylation factor-related)
- DDB_G0270744 (Rab GTPase domain-containing protein)
- DDB_G0278443 (ARF/SAR superfamily protein)
- DDB_G0279451 (hypothetical protein)
- DDB_G0281639 (GTP-binding protein)
- DDB_G0281889 (hypothetical protein)
- DDB_G0282647 (hypothetical protein)
- DDB_G0282653 (Rab GTPase)
- DDB_G0289317 (hypothetical protein)
- DDB_G0292332 (ADP-ribosylation factor-like protein)
- DDB_G0294569 (Rab GTPase)
- DDB_G0294577 (Rab GTPase)
- DDB_G0294583 (Ras GTPase)
- gemA (Ras-related GTPase)
- gtpbp5 (GTP-binding protein 5)
- rab1C (Rab GTPase)
- rab2A (Rab GTPase)
- rab2B (Rab GTPase)
- rab32D (Rab GTPase)
- rab4 (Rab GTPase)
- rabG1 (Rab GTPase)
- rabG2 (Rab GTPase)
- rabH (Rab GTPase)
- rabO (Rab GTPase)
- rabQ (Rab GTPase)
- rabR (Rab GTPase)
- rabT1 (Rab GTPase)
- rabT2 (Rab GTPase)
- rac1B (Rho GTPase)
- rac1C (Rho GTPase)
- racA (Rho GTPase)
- racB (Rho GTPase)
- racC (Rho GTPase)
- racD (Rho GTPase)
- racE (Rho GTPase)
- racF1 (Rho GTPase)
- racF2 (Rho GTPase)
- racG (Rho GTPase)
- racH (Rho GTPase)
- racI (Rho GTPase)
- racJ (Rho GTPase)
- racL (Rho GTPase)
- racM (Rho GTPase)
- racN (Rho GTPase)
- racO (Rho GTPase)
- racP (Rho GTPase)
- racQ (Rho GTPase)
- ragA (Ras-related GTP-binding protein)
- rsmN (small GTPase)
- spg1 (small GTPase)
- tubA (alpha tubulin)
- tubB (beta tubulin)
- tubC (gamma tubulin)
